Organism: Rattus norvegicus
Source: Rat Genome Database Pathway Ontology annotations
Evidence codes: ISS sequence or structural similarity

Genes annotated directly (9):
- Dll1 (delta like canonical Notch ligand 1): ISS PMID:10079256
- Dll3 (delta like canonical Notch ligand 3): ISS PMID:12141422
- Hey1 (hes-related family bHLH transcription factor with YRPW motif 1): ISS PMID:12548545
- Jag1 (jagged canonical Notch ligand 1): ISS PMID:10964583
- Jag2 (jagged canonical Notch ligand 2): ISS PMID:10079256
- Notch1 (notch receptor 1): ISS PMID:11900468
- Notch4 (notch receptor 4): ISS PMID:10964583
- Numb (NUMB, endocytic adaptor protein): ISS PMID:15492044
- Pofut1 (protein O-fucosyltransferase 1): ISS PMID:14570055

Further genes annotated to more specific terms (2):
Notch3, Psen2

Pathway: altered Notch signaling pathway
A Notch signaling pathway that deviates from what its normal course should be. Aberrant Notch signaling pathway has been implicated in a number of human cancers.
Identifier: PW:0000324
Parent terms: is a Notch signaling pathway; is a altered cell-cell signaling pathway; is a altered glycoprotein signaling pathway; is a altered signaling pathway pertinent to development
Child terms with annotated genes: altered Notch signaling pathway involving the main players (4); altered Notch signaling pathway involving the macromolecules modifying the main players (3); altered Notch signaling pathway involving promoters (1)
